GOMF_TRNA_SPECIFIC_ADENOSINE_DEAMINASE_ACTIVITY
Homo sapiens, MSigDB 2026.2.Hs, GO molecular function

tRNA-specific adenosine deaminase activity

Exact source: GO:0008251

Members (7):
ADARB2, ADAT2, ADAR, ADAT1, ADARB1, ADAD2, ADAD1
